GOBP_REGULATION_OF_TYPE_B_PANCREATIC_CELL_PROLIFERATION
Mus musculus, MSigDB 2026.2.Mm, GO biological process

regulation of type B pancreatic cell proliferation

Exact source: GO:0061469

Members (13):
- Errfi1 (ERBB receptor feedback inhibitor 1)
- Nr1d1 (nuclear receptor subfamily 1, group D, member 1)
- Reg1 (regenerating islet-derived 1)
- Men1 (multiple endocrine neoplasia 1)
- Wdr13 (WD repeat domain 13)
- Nupr1 (nuclear protein transcription regulator 1)
- Ptprn (protein tyrosine phosphatase receptor type N)
- Nr4a1 (nuclear receptor subfamily 4, group A, member 1)
- Nr4a3 (nuclear receptor subfamily 4, group A, member 3)
- Fmc1 (formation of mitochondrial complex V assembly factor 1)
- Sgpp2 (sphingosine-1-phosphate phosphatase 2)
- Birc5 (baculoviral IAP repeat-containing 5)
- Cartpt (CART prepropeptide)
